# Passive transport by Aquaporins

Organism: Homo sapiens
Source: Harmonizome dataset Reactome Pathways 2024
Set type: pathway
Association: protein-pathway associations from curated pathways
Measurement: association by literature curation

Genes (13):
AQP11, MIP, AQP4, AQP5, AQP8, AQP6, AQP7, AQP1, AQP2, AQP12A, AQP10, AQP9, AQP3

Link: https://reactome.org/PathwayBrowser/#/R-HSA-432047
